Organism: Homo sapiens
Source: Human Phenotype Ontology gene annotations

Genes with this phenotype in their diseases (7):
- UROS (uroporphyrinogen III synthase): Congenital erythropoietic porphyria (ORPHA:79277, very frequent)
- GATA1 (GATA binding protein 1): Congenital erythropoietic porphyria (ORPHA:79277, very frequent)
- CPOX (coproporphyrinogen oxidase): Hereditary coproporphyria (ORPHA:79273, very frequent)
- FECH (ferrochelatase): Autosomal erythropoietic protoporphyria (ORPHA:79278, very frequent)
- ALAD (aminolevulinate dehydratase): Porphyria due to ALA dehydratase deficiency (ORPHA:100924, frequent)
- PPOX (protoporphyrinogen oxidase): Variegate porphyria (ORPHA:79473, very frequent)
- UROD (uroporphyrinogen decarboxylase): Hepatoerythropoietic porphyria (ORPHA:95159, frequent)

Genes in whose patients this phenotype was looked for and not seen (1):
- ERCC8 (ERCC excision repair 8, CSA ubiquitin ligase complex subunit): UV-sensitive syndrome 2 (OMIM:614621, 0/1)

Further genes annotated to more specific terms (3):
ALAS2 CLPX ABCB7

Phenotype: Abnormal circulating porphyrin concentration
Any deviation from the normal concentration of porphyrins in the blood circulation.
Identifier: HP:0010472
Synonyms: Abnormal porphyrins level
Parent terms: is a Abnormal circulating nitrogen compound concentration
Child terms with annotated genes: Elevated circulating porphyrin concentration (8)
